# Congenital absence of kidneys syndrome

Organism: Homo sapiens
Source: DisGeNET, all sources
Class: Disease or Syndrome

Score 0.3 or more (5):
RET ITGA8 GREB1L FREM1 FGF20

Score 0.1 to 0.3 (92):
- ANOS1 (anosmin 1)
- DHCR7 (7-dehydrocholesterol reductase)
- SIX1 (SIX homeobox 1)
- FREM2 (FRAS1 related extracellular matrix 2)
- ATRX (ATRX chromatin remodeler)
- DCC (DCC netrin 1 receptor)
- DHCR24 (24-dehydrocholesterol reductase)
- DUSP6 (dual specificity phosphatase 6)
- EYA1 (EYA transcriptional coactivator and phosphatase 1)
- FANCA (FA complementation group A)
- FANCC (FA complementation group C)
- FANCD2 (FA complementation group D2)
- FANCE (FA complementation group E)
- FANCB (FA complementation group B)
- FGF8 (fibroblast growth factor 8)
- FGF10 (fibroblast growth factor 10)
- FGFR1 (fibroblast growth factor receptor 1)
- FGFR3 (fibroblast growth factor receptor 3)
- FGFR2 (fibroblast growth factor receptor 2)
- GAS1 (growth arrest specific 1)
- GLI2 (GLI family zinc finger 2)
- GLI3 (GLI family zinc finger 3)
- HNF4A (hepatocyte nuclear factor 4 alpha)
- HOXD13 (homeobox D13)
- INSL3 (insulin like 3)
- LRP4 (LDL receptor related protein 4)
- NDUFB8 (NADH:ubiquinone oxidoreductase subunit B8)
- NDUFS2 (NADH:ubiquinone oxidoreductase core subunit S2)
- NODAL (nodal growth differentiation factor)
- PBX1 (PBX homeobox 1)
- PDE6D (phosphodiesterase 6D)
- PTCH1 (patched 1)
- RPL26 (ribosomal protein L26)
- SHH (sonic hedgehog signaling molecule)
- SIX3 (SIX homeobox 3)
- SOX10 (SRY-box transcription factor 10)
- SURF1 (SURF1 cytochrome c oxidase assembly factor)
- TACR3 (tachykinin receptor 3)
- HNF1B (HNF1 homeobox B)
- CRIPTO (cripto, EGF-CFC family member)
- TFAP2A (transcription factor AP-2 alpha)
- TGIF1 (TGFB induced factor homeobox 1)
- WNT3 (Wnt family member 3)
- ZIC2 (Zic family zinc finger 2)
- ZIC3 (Zic family zinc finger 3)
- OFD1 (OFD1 centriole and centriolar satellite protein)
- TP63 (tumor protein p63)
- HESX1 (HESX homeobox 1)
- FGF17 (fibroblast growth factor 17)
- FOXH1 (forkhead box H1)
- HS6ST1 (heparan sulfate 6-O-sulfotransferase 1)
- SEMA3E (semaphorin 3E)
- KIAA0753 (KIAA0753)
- KIF14 (kinesin family member 14)
- SCO2 (synthesis of cytochrome C oxidase 2)
- SEMA3A (semaphorin 3A)
- SDCCAG8 (SHH signaling and ciliogenesis regulator SDCCAG8)
- CIT (citron rho-interacting serine/threonine kinase)
- PUF60 (poly(U) binding splicing factor 60)
- FLRT3 (fibronectin leucine rich transmembrane protein 3)
- NDUFAF3 (NADH:ubiquinone oxidoreductase complex assembly factor 3)
- SH2B1 (SH2B adaptor protein 1)
- NSMF (NMDA receptor synaptonuclear signaling and neuronal migration factor)
- TCTN3 (tectonic family member 3)
- PHGDH (phosphoglycerate dehydrogenase)
- DLL1 (delta like canonical Notch ligand 1)
- NSDHL (NAD(P) dependent 3-beta-hydroxysteroid dehydrogenase NSDHL)
- CDON (cell adhesion associated, oncogene regulated)
- TMEM216 (transmembrane protein 216)
- SUFU (SUFU negative regulator of hedgehog signaling)
- WNT4 (Wnt family member 4)
- IL17RD (interleukin 17 receptor D)
- MKS1 (MKS transition zone complex subunit 1)
- CEP55 (centrosomal protein 55)
- CHD7 (chromodomain helicase DNA binding protein 7)
- WDR11 (WD repeat domain 11)
- SALL4 (spalt like transcription factor 4)
- PROK2 (prokineticin 2)
- PIEZO2 (piezo type mechanosensitive ion channel component 2)
- CPLANE1 (ciliogenesis and planar polarity effector complex subunit 1)
- THOC6 (THO complex subunit 6)
- FUZ (fuzzy planar cell polarity protein)
- VANGL1 (VANGL planar cell polarity protein 1)
- SPRY4 (sprouty RTK signaling antagonist 4)
- KISS1R (KISS1 receptor)
- DISP1 (dispatched RND transporter family member 1)
- CCNQ (cyclin Q)
- PROKR2 (prokineticin receptor 2)
- CCDC141 (coiled-coil domain containing 141)
- FAM149B1 (family with sequence similarity 149 member B1)
- KIF7 (kinesin family member 7)
- FEZF1 (FEZ family zinc finger 1)

Score below 0.1, mostly text-mined (13):
FRAS1 AFP CFTR GDNF HOXD11 IFNG RARA SOX9 RAB40B IFT27 SOX8 NOTUM GEN1

UMLS: C1609433
